# midbrain development (GO:0030901)

Organism: Mus musculus
Source: miEAA, GO Annotations indirect mature

microRNAs (85):
mmu-miR-27a-3p mmu-miR-181a-5p mmu-miR-323-5p mmu-miR-148a-3p mmu-miR-185-5p mmu-miR-16-5p mmu-miR-30c-5p mmu-miR-1958 mmu-miR-10b-5p mmu-miR-126a-5p mmu-miR-2183 mmu-miR-434-3p mmu-miR-17-5p mmu-miR-3102-5p mmu-miR-223-3p mmu-miR-338-3p mmu-miR-425-5p mmu-miR-324-3p mmu-miR-690 mmu-miR-10a-5p mmu-miR-742-3p mmu-miR-340-5p mmu-miR-758-3p mmu-miR-194-5p mmu-miR-98-5p
mmu-miR-669e-5p mmu-miR-680 mmu-miR-19b-3p mmu-miR-199a-3p mmu-miR-30a-5p mmu-miR-665-3p mmu-miR-669f-3p mmu-miR-210-3p mmu-miR-344e-3p mmu-miR-3082-5p mmu-miR-7b-5p mmu-miR-466e-3p mmu-miR-133b-3p mmu-miR-410-3p mmu-miR-466f-3p mmu-miR-3065-5p mmu-miR-339-5p mmu-miR-298-5p mmu-miR-344d-3p mmu-miR-200a-3p mmu-miR-362-3p mmu-miR-467f mmu-miR-488-3p mmu-miR-1912-3p mmu-miR-9-5p
mmu-miR-124-3p mmu-miR-323-3p mmu-miR-146a-5p mmu-miR-24-3p mmu-miR-471-3p mmu-miR-467g mmu-miR-495-3p mmu-miR-466n-3p mmu-miR-329-3p mmu-miR-669a-3-3p mmu-miR-19a-3p mmu-miR-297b-3p mmu-miR-1a-3p mmu-miR-183-5p mmu-miR-203-5p mmu-miR-30e-5p mmu-miR-706 mmu-miR-376c-3p mmu-miR-494-3p mmu-miR-466d-3p mmu-miR-466a-3p mmu-miR-669o-3p mmu-miR-1199-5p mmu-miR-669m-3p mmu-miR-301b-3p
mmu-miR-26a-5p mmu-miR-431-5p mmu-miR-23b-3p mmu-miR-709 mmu-miR-125a-3p mmu-miR-466i-3p mmu-miR-1192 mmu-miR-15a-5p mmu-miR-669a-3p mmu-miR-1894-5p
